# nuclear outer membrane-endoplasmic reticulum membrane network

Organism: Danio rerio
Source: Gene Ontology annotations
Aspect: cellular component
Further genes annotated only to more specific terms: 591
Evidence codes: IDA direct assay

The continuous network of membranes encompassing the nuclear outer membrane and the endoplasmic reticulum membrane.

Genes annotated directly (1):
- tmpoa (thymopoietin a): located in, IDA PMID:12734396

Identifier: GO:0042175
Synonyms: nuclear membrane-endoplasmic reticulum continuum; nuclear membrane-ER network
Parent terms: is a membrane; part of endomembrane system
Child terms with annotated genes: nuclear outer membrane (12); annulate lamellae (1); endoplasmic reticulum membrane (579); Nem1-Spo7 phosphatase complex (3)
